# PMC3564263-msb201265-s7.xls-Down-regulated genes-Amino Acid Metabolism

Organism: Homo sapiens
Source: Enrichr library Rummagene signatures
Set type: gene sets mined from supplementary tables of open-access papers
Resource: https://rummagene.com/

Labelled down (18):
- ACO2 (aconitase 2)
- CTBP1 (C-terminal binding protein 1)
- DMGDH (dimethylglycine dehydrogenase)
- EFTUD2 (elongation factor Tu GTP binding domain containing 2)
- FASN (fatty acid synthase)
- FOXRED2 (FAD dependent oxidoreductase domain containing 2)
- GOT2 (glutamic-oxaloacetic transaminase 2)
- GSPT1 (G1 to S phase transition 1)
- IDH3G (isocitrate dehydrogenase (NAD(+)) 3 non-catalytic subunit gamma)
- NOS1 (nitric oxide synthase 1)
- PRRC2A (proline rich coiled-coil 2A)
- PYCR2 (pyrroline-5-carboxylate reductase 2)
- SEPHS1 (selenophosphate synthetase 1)
- SLC1A1 (solute carrier family 1 member 1)
- SLC5A11 (solute carrier family 5 member 11)
- SLC6A6 (solute carrier family 6 member 6)
- SLC7A6 (solute carrier family 7 member 6)
- THRA (thyroid hormone receptor alpha)

Study: PMC3564263
